MCCC1 (Homo sapiens): relations recorded in curated interaction databases

MCCC1 interacts with ABHD10 (BioGRID) [PMID 33961781]; ACAA2 (BioGRID) [PMID 33961781]; ACACA (BioGRID) [PMID 24981860]; ACSM5 (IntAct/BioGRID) [PMID 28514442, 33961781]; ACTA2 (BioGRID) [PMID 33961781]; ADSL (BioGRID) [PMID 35831314]; AGO2 (BioGRID) [PMID 33961781]; AGR2 (BioGRID) [PMID 30575818]; ARF1 (BioGRID) [PMID 35844135]; ARF4 (BioGRID) [PMID 35844135]; ARF5 (BioGRID) [PMID 35844135]; ARHGEF26 (BioGRID) [PMID 33961781]; ARL10 (BioGRID) [PMID 35844135]; ARL16 (BioGRID) [PMID 35844135]; ARL4D (BioGRID) [PMID 35844135]; ARL5A (BioGRID) [PMID 35844135]; ARL5B (BioGRID) [PMID 35844135]; ARL8B (BioGRID) [PMID 35844135]; ATPAF2 (BioGRID) [PMID 33961781]; C15orf48 (BioGRID) [PMID 27499296]; C9orf78 (BioGRID) [PMID 35241646]; CBR4 (BioGRID) [PMID 33961781]; CCNF (BioGRID) [PMID 33729478, 36114006]; CFTR (IntAct) [PMID 36012204]; CHCHD10 (BioGRID) [PMID 27499296].
MCCC1 interacts with COMMD5 (BioGRID) [PMID 33961781]; CTBP1 (BioGRID) [PMID 36688959]; CUL4B (IntAct/BioGRID) [PMID 21145461]; DCAF15 (BioGRID) [PMID 31452512]; DCTN1 (BioGRID) [PMID 22939629]; DCTN4 (BioGRID) [PMID 28718761]; DDX1 (BioGRID) [PMID 22939629]; DET1 (BioGRID) [PMID 37689310]; DHRS2 (BioGRID) [PMID 33961781]; DSG4 (BioGRID) [PMID 33961781]; DTX2 (BioGRID) [PMID 35198878]; DUSP14 (BioGRID) [PMID 33961781]; DVL2 (BioGRID) [PMID 36398662]; DYNC1H1 (BioGRID) [PMID 22939629]; DYNLT1 (BioGRID) [PMID 28718761]; DYRK1A (BioGRID) [PMID 30979931]; DYRK2 (IntAct) [PMID 32707033]; ECH1 (IntAct/BioGRID) [PMID 26186194, 28514442, 33961781]; ECI2 (BioGRID) [PMID 27499296]; EEF1D (BioGRID) [PMID 22939629]; FAM83A (BioGRID) [PMID 33961781]; FASTKD3 (IntAct) [PMID 20869947]; FBXL19 (IntAct/BioGRID) [PMID 24981860]; FECH (IntAct/BioGRID) [PMID 28514442, 33961781]; FOXRED1 (IntAct/BioGRID) [PMID 28514442, 33961781].
MCCC1 interacts with GALK1 (BioGRID) [PMID 26264872]; GATA4 (IntAct/BioGRID) [PMID 35140242]; GCAT (IntAct/BioGRID) [PMID 26186194, 28514442, 33961781]; H4C1 (BioGRID) [PMID 30804502]; H4C11 (BioGRID) [PMID 30804502]; H4C12 (BioGRID) [PMID 30804502]; H4C13 (BioGRID) [PMID 30804502]; H4C14 (BioGRID) [PMID 30804502]; H4C15 (BioGRID) [PMID 30804502]; H4C16 (BioGRID) [PMID 30804502]; H4C2 (BioGRID) [PMID 30804502]; H4C3 (BioGRID) [PMID 30804502]; H4C4 (BioGRID) [PMID 30804502]; H4C5 (BioGRID) [PMID 30804502]; H4C6 (BioGRID) [PMID 30804502]; H4C8 (BioGRID) [PMID 30804502]; H4C9 (BioGRID) [PMID 30804502]; HDAC1 (BioGRID) [PMID 34709266]; HDAC2 (BioGRID) [PMID 30737378]; HDHD3 (BioGRID) [PMID 33961781]; HIP1R (BioGRID) [PMID 35831314]; HNF1A (BIND) [PMID 14988562]; HNF4A (BIND) [PMID 14988562]; HOOK1 (BioGRID) [PMID 28718761]; HOOK3 (BioGRID) [PMID 28718761].
MCCC1 interacts with HSD17B8 (BioGRID) [PMID 33961781]; HSPA1A (BioGRID) [PMID 32687490]; HSPA1B (BioGRID) [PMID 32687490]; HSPA7 (BioGRID) [PMID 32687490]; HSPA8 (BioGRID) [PMID 32687490]; HSPB1 (BioGRID) [PMID 30669930]; HTRA3 (BioGRID) [PMID 33961781]; HUWE1 (BioGRID) [PMID 25147182]; IFIT1 (IntAct/BioGRID) [PMID 21642987]; IREB2 (IntAct/BioGRID) [PMID 30021884]; ISX (IntAct/BioGRID) [PMID 35140242]; KBTBD4 (BioGRID) [PMID 33417871]; KCNK3 (IntAct) [PMID 36012204]; KDM1A (BioGRID) [PMID 34709266]; KIF5B (BioGRID) [PMID 22939629]; LARP7 (BioGRID) [PMID 26725010]; LDHAL6B (BioGRID) [PMID 33961781]; LGALS3 (BioGRID) [PMID 24755837]; LGALS9 (BioGRID) [PMID 31995728]; LHX6 (IntAct/BioGRID) [PMID 35140242]; LINC00624 (BioGRID) [PMID 36252997]; LTBP2 (BioGRID) [PMID 31536960]; MAIP1 (BioGRID) [PMID 27499296]; MALAT1 (BioGRID) [PMID 28973437]; MALSU1 (BioGRID) [PMID 33961781].
MCCC1 interacts with MAVS (BioGRID) [PMID 27629939]; MCCC2 (BioGRID) [PMID 24981860, 26344197, 27499296, 33961781]; METTL2A (IntAct/BioGRID) [PMID 28514442, 33961781]; MIPEP (BioGRID) [PMID 35831314]; MRM2 (BioGRID) [PMID 33961781]; MRPL23 (BioGRID) [PMID 33961781]; MRPS2 (BioGRID) [PMID 33961781]; MRPS24 (BioGRID) [PMID 33961781]; MTG2 (BioGRID) [PMID 33961781]; MTHFD2 (BioGRID) [PMID 35831314]; MX1 (IntAct/BioGRID) [PMID 30833792]; MYC (BioGRID) [PMID 29467282, 36424410]; MYL10 (BioGRID) [PMID 33961781]; NAA38 (BioGRID) [PMID 33961781]; NAA40 (BioGRID) [PMID 33916271]; NAP1L5 (BioGRID) [PMID 24981860]; NDN (BioGRID) [PMID 32529326]; NDUFS7 (IntAct/BioGRID) [PMID 28514442, 33961781]; NFKB1 (IntAct) [PMID 25609649]; NHLRC2 (BioGRID) [PMID 30397336]; NIPSNAP3A (BioGRID) [PMID 33961781]; NIPSNAP3B (BioGRID) [PMID 33961781]; NPB (IntAct/BioGRID) [PMID 28514442, 33961781]; NR2C2 (BioGRID) [PMID 30463901]; NTRK1 (BioGRID) [PMID 25921289].
MCCC1 interacts with NUDT13 (BioGRID) [PMID 33961781]; OTC (BioGRID) [PMID 33961781]; OXCT2 (IntAct/BioGRID) [PMID 26186194, 28514442, 33961781]; PAF1 (IntAct/BioGRID) [PMID 24981860]; PC (BioGRID) [PMID 24981860]; PCCA (BioGRID) [PMID 24981860]; PCCB (BioGRID) [PMID 24981860, 33961781]; PCDH7 (BioGRID) [PMID 36762613]; PER2 (BioGRID) [PMID 35122331]; PFDN5 (BioGRID) [PMID 33961781]; PHF21A (BioGRID) [PMID 34709266]; PIGR (BioGRID) [PMID 34638806]; PLEKHA4 (BioGRID) [PMID 31091453]; PNPLA4 (BioGRID) [PMID 33961781]; PPP1R8 (BioGRID) [PMID 35831314]; PPP2R2B (IntAct) [PMID 19156129]; PRKN (BioGRID) [PMID 35256949]; PTEN (BioGRID) [PMID 21532586]; RARS2 (BioGRID) [PMID 26186194]; RBX1 (BioGRID) [PMID 30349055]; RCOR1 (BioGRID) [PMID 34709266]; RNF2 (BioGRID) [PMID 24457600]; RNF208 (BioGRID) [PMID 31862882]; RPS6 (IntAct/BioGRID) [PMID 29568061]; RPUSD3 (BioGRID) [PMID 33961781].
MCCC1 interacts with RUFY1 (BioGRID) [PMID 36282215]; SALL1 (BioGRID) [PMID 34795231]; SAR1A (BioGRID) [PMID 35844135]; SAR1B (BioGRID) [PMID 35844135]; SCFD1 (BioGRID) [PMID 35831314]; SERPINE1 (BioGRID) [PMID 35831314]; SIRT4 (IntAct) [PMID 25525879]; SLC25A10 (BioGRID) [PMID 33961781]; SOS2 (IntAct/BioGRID) [PMID 32203420]; SSBP2 (BioGRID) [PMID 19759019]; STAU1 (BioGRID) [PMID 36232890]; STK4 (IntAct) [PMID 23386615]; STPG3 (BioGRID) [PMID 33961781]; SUCLA2 (IntAct/BioGRID) [PMID 28514442, 33961781]; TAF1 (BIND) [PMID 12808131]; TMEM70 (IntAct/BioGRID) [PMID 28514442, 33961781]; TP53 (BioGRID) [PMID 31152661]; TRADD (BioGRID) [PMID 27629939]; TRAF6 (BioGRID) [PMID 27629939]; TRIM23 (BioGRID) [PMID 35844135]; TRIM43 (BioGRID) [PMID 33961781]; TRIM67 (BioGRID) [PMID 36215168]; TRMU (BioGRID) [PMID 33961781]; TUFM (IntAct/BioGRID) [PMID 28514442, 33961781]; UBC (BioGRID) [PMID 27182664].
MCCC1 interacts with UNC93B1 (IntAct/BioGRID) [PMID 30833792]; UQCRC2 (BioGRID) [PMID 33961781]; UQCRFS1 (BioGRID) [PMID 33961781]; USP53 (BioGRID) [PMID 35654790]; VSX1 (IntAct/BioGRID) [PMID 35140242]; YARS2 (BioGRID) [PMID 33961781]; YBEY (BioGRID) [PMID 33961781]; YWHAQ (IntAct/BioGRID) [PMID 36931259]; ZNF746 (BioGRID) [PMID 25315684]; ZRANB1 (BioGRID) [PMID 35944360].
MCCC1 is affected by biotinate (IntAct) [PMID 14681455, 17360195, 22869039].
MCCC1 is in a complex with MCCC2 (IntAct/CORUM) [PMID 14681455, 17360195, 22869039].